ABC1_LUNG
Homo sapiens, Harmonizome dataset CCLE Cell Line Proteomics

Lung Adenocarcinoma cell line (Cancer Cell Line Encyclopedia)

Link: https://depmap.org/portal/cell_line/ABC1_LUNG
Set type: cell line
Association: gene-cell line associations by differential expression of genes across cell lines
Measurement: protein expression by mass spectrometry

Genes (307):
VPS13D, SECISBP2L, SV2A, LRIG3, DNAH3, MCFD2, GSKIP, ARHGAP17, DGKZ, PKD2, RBM4B, ZNF282, ACVR1, SP110, NGRN, SULT2B1, TRAF3, PRKCA, MIS12, SMAD3, ATAD3A, GOSR1, NDUFC1, SNRPF, STIM1,
NOP53, FHL3, IFT70A, ITPRIPL2, TUBG1, IL16, CEP68, EXOSC3, ABHD13, SYNRG, GOLGA7B, TPM1, CUX1, OFD1, RGN, MXRA7, NIN, CCDC85C, NME3, PECR, LTO1, CENATAC, SORBS1, FSAF1, PHACTR2,
SLC27A1, GTF3C6, PPT2, GATAD1, DBN1, PXK, TENT2, DBNL, NUDT21, MTHFD1L, PTPRM, XPA, PRDM10, MRPL2, BHLHE40, AAGAB, DIP2B, WDR19, PHAF1, HNF1A, MARS1, AKAP9, PHF12, SLC25A33, AKAP12,
CHRAC1, PLCB4, MAP4K4, ESCO1, CHCHD1, IL1RAP, ACBD3, DDRGK1, NIPAL1, UQCR10, MRPL9, MARVELD2, NACA, KRT16, EIF3C, EIF2B4, PDCD4, MIER3, PPP1R13L, ATG4A, UTP23, TATDN1, H1-3, NFKBIA, CHD9,
POLR3G, SERPINE2, HDIP1, APOD, ZBTB17, CNTN1, TM7SF2, RFXAP, SF3B3, TEX30, MAK16, RAF1, ARHGEF2, DHRS3, IVNS1ABP, STON1, MPV17, PSMC5, UQCC2, FOXK2, TCP1, MERTK, EEF2K, NDUFAF7, ERBIN,
IAH1, RBM10, PSMB9, METTL26, USP1, KLHL20, CCDC9B, IFT52, ZNF593, PRMT1, NACC2, COG3, OSGEPL1, GPRIN1, STAT1, GNPAT, CBX3, RIPK4, TRO, PARK7, TOP3A, HEATR1, SMUG1, MESD, FNIP1,
CAPG, AHSA1, HSPA2, CD82, RAD23A, ZNF91, USP47, DNAJB6, TTC1, DDX41, EP400, RMC1, GPR108, GJA1, VBP1, RNF149, PRDX4, XRN1, MRI1, UFD1, F2, NOP56, RASA3, GSTM3, RNF6,
GALNS, NLE1, COQ10B, RPL6, TPST1, SSRP1, WNT5A, SSNA1, DYNLT1, N4BP3, SH3PXD2A, RSF1, STMN3, FANCA, KIF5A, AFF1, ADSS1, BICD1, PPP1R12A, ARMC10, ID1, TCEAL5, CYCS, TXNDC12, TACO1,
ANXA11, PEX26, COQ8A, ZC3H12C, MRPS25, HNRNPU, ARL6, PRPH, PYGB, CENPU, PIP5K1A, HPS5, HIP1, SERPINF1, NAE1, PROS1, MYO19, NRCAM, WBP11, PICALM, NRDC, RABGAP1, RBM18, SLC7A6OS, RPAIN,
SAMD4A, WASHC3, PCBP2, SLC18A1, SYNJ2, KHSRP, MOCS2, MRPS15, NCBP2, SULT1A1, JAM3, SHANK2, NSUN5, DCBLD2, LYSMD2, BTAF1, MEX3D, RDH14, COL4A2, E2F4, STK39, BLTP3A, TNFRSF12A, PDE4DIP, AFG2B,
WWP1, RPS25, ULBP1, USP8, ELL, AARS2, SAP30, ABCD4, BST2, PLXNA3, STARD3NL, EXTL3, TRMT13, GTF2H5, NSD3, CHRNE, NAB1, SYBU, TRIT1, AP1M2, DMD, ITPR2, PALD1, INPP5D, NBEA,
DCAF5, LYPLA1, MPST, MSL2, STX17, HAUS4, VPS29, CDC27, DPH1, DDX11, TNNI3K, ZNF316, MRPL10, FKBP8, TINAGL1, GALNT5, GBP3, MRPL14, RNASEL, SBF1, CLIP1, OAS1, CDKN2A, TBC1D2B, CENPH,
TMEM70, CUTC, CNIH4, CDH2, KLHL13, PLBD1, FUBP3
